PMC5842026-mmc3.xlsx-TFs Overlap iTreg Th17-12 Th17 Up And Th17 Down
Homo sapiens, Enrichr library Rummagene signatures

Study: PMC5842026
Set type: gene sets mined from supplementary tables of open-access papers
Resource: https://rummagene.com/

Labelled up (12):
ASCL2 CDKN2A CDKN2B ELF3 HOPX NFIL3 PPARG PRDM1 SEPTIN10 TEAD4 TSHZ3 WWC1
